Organism: Mus musculus
Source: Enrichr library MGI Mammalian Phenotype Level 4 2024
Set type: genes associated with a phenotype
Resource: http://www.informatics.jax.org/

Genes (9):
- Prkdc (protein kinase, DNA activated, catalytic polypeptide)
- Cd59a (CD59a antigen)
- Cpn1 (carboxypeptidase N, polypeptide 1)
- Tnip1 (TNFAIP3 interacting protein 1)
- Cfp (complement factor properdin)
- Cd55 (CD55 molecule, decay accelerating factor for complement)
- Ighm (immunoglobulin heavy constant mu)
- Cfb (complement factor B)
- Masp2 (MBL associated serine protease 2)

Gene list: Abnormal Complement Pathway MP:0002471
